# CXCR4 chemokine receptor binding (GO:0031723)

Organism: Homo sapiens
Source: miEAA, GO Annotations indirect mature

microRNAs (1):
- hsa-miR-335-5p
